# response to humidity

Organism: Mus musculus
Source: Gene Ontology annotations
Aspect: biological process
Evidence codes: IMP mutant phenotype

Any process that results in a change in state or activity of a cell or an organism (in terms of movement, secretion, enzyme production, gene expression, etc.) as a result of a humidity stimulus, moisture in the atmosphere.

Genes annotated directly (1):
- Dmkn (dermokine): acts upstream of or within, IMP PMID:31669414

Identifier: GO:0009270
Parent terms: is a response to water
